GO term: Noc4p-Nop14p complex
Species: Caenorhabditis elegans
Database: Gene Ontology annotations
Description: A heterodimer associated with precursors of the eukaryotic small ribosomal subunit, including the 90S preribosome; involved in small subunit biogenesis.
Identifier: GO:0030692
Synonyms: Nop7 complex; Nop7 subcomplex
Parent terms: is a Noc complex; part of 90S preribosome; part of preribosome, small subunit precursor
Aspect: cellular component
Evidence codes: IBA biological aspect of ancestor

Genes annotated directly (2):
- nol-14 (Nucleolar protein 14): part of, IBA
- T20B12.3 (nucleolar complex associated 4): part of, IBA
